Transcription factor: HBP1 (HMG-box transcription factor 1)
Species: Homo sapiens
Database: ChEA3 tissue library, other lower GI
Content: genes co-expressed with the factor in samples of this tissue

Co-expressed genes (300):
SF3B1 AGO4 RASA1 SMAD4 MARCHF7 ZC3H11A KBTBD2 SPAG9 BTBD1 TENT2 TNKS2 FBXL3 ZNF655 PJA2 PUM2 FHIP2A NPEPPS MFN1 WDR48 PDCD6IP CUL3 ZNF12 DMTF1 PDS5A FBXO3
TPP2 WWP1 PCF11 WDR11 CAPN7 OGT TRAPPC8 MBTD1 DHX15 OGA SP3 UBE4A WDR26 COG3 MAP3K7 SNX14 VPS54 TASOR SMCHD1 PPP6R3 SNX13 PPP4R3A RC3H2 MON2 ARHGAP12
ZNF224 FBXL5 DYRK1A CSDE1 RB1CC1 BRAF NCKAP1 PPP3CB TRAPPC11 KLHL9 SLC35A5 SOS1 ZBTB1 ZFP62 ZNF207 GPCPD1 STAG2 PCMTD1 SACM1L WAC YTHDC2 ZNF75D PHF10 GNA13 DDX3X
RBL2 MINDY3 CEP120 ZMYND11 LTN1 EPS15 RGPD6 PPM1A ZNF700 ZFAND5 MAP4K3 AP1G1 PAFAH1B1 MED13 NUP58 SERINC1 TBCEL HNRNPLL OSBPL9 RELCH MKLN1 ZMYM2 ZBTB44 FBXW2 BNIP2
C2CD5 UBE3A EIF4A2 MED23 LEMD3 SCFD1 DDX17 C9orf72 UBR3 USP33 FAN1 ARFGEF1 RABEP1 UBA6 KDM3A RANBP2 DIS3 RYK CHUK NCBP1 UHRF2 EPC2 KLHL12 MAP3K2 GPBP1
WASHC4 LATS1 CNOT8 KLHL24 RNF38 ATP2C1 KDM7A PAIP1 PIK3CA PTAR1 PAN3 SCYL2 ZC3H7A PRKAR1A CHD1 ATF2 MAP2K4 STRN UBE2D3 STAG1 ITCH BRWD3 ZBTB11 SP1 MEX3C
HIPK1 PPP4R3B AKAP11 MARCHF6 ACAP2 POLR2B LAMTOR3 SLC71A1 AGPS RNF139 PLEKHA8 LNPEP NHLRC2 MCMBP FBXO11 CEP95 INTS6L AFF4 ZFP28 XPO4 HECTD1 PTBP3 TBC1D9 NUP160 TMEM168
ANKRD10 CLK4 RBM12 FBXO38 CDK17 USO1 CCDC50 ATXN7 CD46 IPO8 GRSF1 TOP2B UBQLN1 RASA2 IBTK ATAD1 CNOT6L MAPK8 RC3H1 SEC24B UBA3 PDE8A CRBN SS18 PRKD3
CDK13 JAK2 MATR3 ITPRID2 RAB3GAP2 ZNF33A IREB2 PICALM NEK7 USPL1 TANK CUL2 RALGAPB WTAP MORC3 RBM27 MEF2A FBXO30 UBTD2 COPB1 ARHGEF12 ZNF654 NRAS GABPA PCMTD2
ZNF17 FOXJ3 TBC1D4 JAK1 FEM1B KLHL2 OPA1 ZDHHC17 CREBZF DDX5 RB1 TBL1XR1 N4BP2L2 RNF138 BICRAL ZFX SEPTIN2 BIRC2 DDHD2 ADAM10 PTPN12 RICTOR TMED8 PLRG1 ERBIN
CPSF6 BRWD1 G3BP1 VAPA NCOA3 UBR1 PPIP5K2 ZNF638 MIB1 ACTR3 SLC35F5 RARS2 RCOR3 MTUS1 ZNF24 NFYA PDE7A ZNF45 VCPIP1 MYSM1 CNOT6 ATE1 ZNF644 NCOA2 TOPBP1
TBC1D23 YES1 SEPTIN10 TRIM33 RABGGTB NUFIP2 MSL2 NUP54 ATG2B EFR3A ZNF441 RANBP6 RPRD1A SMARCA5 FNTA GSPT1 NT5C2 MTMR6 UBA5 ARRDC3 ZBTB41 YPEL2 DCUN1D1 SMARCAD1 RAP2A
